Organism: Homo sapiens
Source: Harmonizome dataset GO Biological Process Annotations 2015
Set type: biological process

Genes (65):
EEF2KMT, KMT5B, EHMT1, MEN1, SUV39H2, PAXIP1, SETD2, PRDM5, KMT2C, KMT2A, KDM6A, PRDM8, ARID4B, NSD3, NSD2, PRDM9, OGT, ASH2L, KMT5C, PRDM7, VCPKMT, TET3, SETD1A, SETD6, BAZ2A,
IRF4, WDR5, SKIC8, ZNF335, KMT2B, PRDM2, SETD1B, DOT1L, NSD1, DNAAF10, SUV39H1, CAMKMT, SMYD2, PRDM6, SMYD1, EZH1, TET2, SMYD3, EZH2, METTL21C, WDR82, RTF1, SETD3, CXXC1, KDM3A,
DPY30, SETDB1, KMT2D, CHD5, KMT2E, ARID4A, SETMAR, METTL21A, EHMT2, KMT5A, ASH1L, CTR9, SETD7, RBBP5, SETDB2

Gene set: peptidyl-lysine methylation
The methylation of peptidyl-lysine to form either the mono-, di- or trimethylated derivative. (Gene Ontology, GO_0018022)
Link: http://amigo.geneontology.org/amigo/term/GO:0018022
